Gene list: endodermal cell
Species: Danio rerio
Database: FishEnrichr library Anatomy GeneRIF Predicted zscore
Set type: genes predicted for the term from their co-expression with genes already linked to it

Genes (43):
- acvrl1 (activin A receptor like type 1)
- add3a (adducin 3 (gamma) a)
- amotl2a (angiomotin like 2a)
- angptl2b (angiopoietin like 2b)
- boc (BOC cell adhesion associated, oncogene regulated)
- cdon (cell adhesion associated, oncogene regulated)
- cemip2 (cell migration inducing hyaluronidase 2)
- col12a1a (collagen, type XII, alpha 1a)
- dusp6 (dual specificity phosphatase 6)
- fbn3 (fibrillin 3)
- fn1a (fibronectin 1a)
- foxc1a (forkhead box C1a)
- foxc1b (forkhead box C1b)
- frem1b (Fras1 related extracellular matrix 1b)
- fzd2 (frizzled class receptor 2)
- gli2a (GLI family zinc finger 2a)
- gli2b (GLI family zinc finger 2b)
- gpc4 (glypican 4)
- hapln1a (hyaluronan and proteoglycan link protein 1a)
- hmcn2 (hemicentin 2)
- itgb1a (integrin subunit beta 1a)
- kdm6ba (lysine demethylase 6Ba)
- lama1 (laminin subunit alpha 1)
- lama5 (laminin subunit alpha 5)
- lamb1a (laminin subunit beta 1a)
- ltbp3 (latent transforming growth factor beta binding protein 3)
- mdka (midkine a)
- meis1b (Meis homeobox 1 b)
- mmp15b (matrix metallopeptidase 15b)
- mmp2 (matrix metallopeptidase 2)
- mvp (major vault protein)
- myh10 (myosin, heavy chain 10, non-muscle)
- notch3 (notch receptor 3)
- ptch2 (patched 2)
- rock2a (rho-associated, coiled-coil containing protein kinase 2a)
- smo (smoothened, frizzled class receptor)
- tgfb3 (transforming growth factor, beta 3)
- wls (Wnt ligand secretion mediator)
- wnt5b (wingless-type MMTV integration site family, member 5b)
- yap1 (Yes1 associated transcriptional regulator)
- zbtb16a (zinc finger and BTB domain containing 16a)
- zeb1b (zinc finger E-box binding homeobox 1b)
- znf503 (zinc finger protein 503)
